# GO0009605 response to external stimulus

Organism: Rattus norvegicus
Source: miEAA, miRWalk GO mature

microRNAs (4):
rno-miR-1-3p, rno-miR-15b-5p, rno-miR-16-5p, rno-miR-34a-5p
